# TG(20:5(5Z,8Z,11Z,14Z,17Z)/22:5(4Z,7Z,10Z,13Z,16Z)/o-18:0)

Organism: Homo sapiens
Source: Harmonizome dataset HMDB Metabolites of Enzymes
Set type: metabolite
Association: protein-metabolite associations by manual literature curation
Measurement: association by literature curation

Genes (34):
PNPLA3, P4HB, LIPG, MTTP, APOE, CEL, DGAT2, MOGAT3, PNLIPRP1, CES1, MOGAT2, MOGAT1, PLB1, MGLL, DGAT1, APOA1, APOB, LIPF, APOA4, CETP, PNLIP, LPL, LIPA, CD36, PNPLA4,
LIPC, SLC27A1, APOC3, CPT2, LIPE, PNLIPRP2, CPT1B, CPT1A, APOA5

Link: http://www.hmdb.ca/metabolites/HMDB55776
